Organism: Pseudomonas aeruginosa PAO1
Source: Gene Ontology annotations
Aspect: molecular function
Evidence codes: IBA biological aspect of ancestor; IDA direct assay; IEA electronic annotation

Genes annotated directly (2):
- PA2602 (hypothetical protein): enables, IDA PMID:26272617; IEA; IBA
- PA1169 (arachidonate 15-lipoxygenase): enables, IEA; IBA

Genes annotated directly: enables, IEA (5):
catA, hpcB, PA2839, pcaG, pcaH

Further genes annotated to more specific terms (10):
gtdA, hmgA, hpd, kynA, PA1205, PA1210, PA1684, PA2418, PA2915, PA3240

GO term: oxidoreductase activity, acting on single donors with incorporation of molecular oxygen, incorporation of two atoms of oxygen
Catalysis of an oxidation-reduction (redox) reaction in which hydrogen or electrons are transferred from one donor, and two oxygen atoms is incorporated into a donor.
Identifier: GO:0016702
Parent terms: is a oxidoreductase activity, acting on single donors with incorporation of molecular oxygen; is a dioxygenase activity
Child terms with annotated genes: 4-hydroxyphenylpyruvate dioxygenase activity (1); homogentisate 1,2-dioxygenase activity (1); L-tryptophan 2,3-dioxygenase activity (1); quercetin 2,3-dioxygenase activity (4); 3,4-dihydroxyphenylacetate 2,3-dioxygenase activity (1); acireductone dioxygenase (Ni2+-requiring) activity (1); acireductone dioxygenase [iron(II)-requiring] activity (1); linoleate 13S-lipoxygenase activity (1); catechol 1,2-dioxygenase activity (1); protocatechuate 3,4-dioxygenase activity (2); gentisate 1,2-dioxygenase activity (1); sulfur dioxygenase activity (1); arachidonate 15-lipoxygenase activity (1)
